Organism: Homo sapiens
Source: Harmonizome dataset ENCODE Transcription Factor Binding Site Profiles
Set type: transcription factor binding site profile
Association: gene-transcription factor binding site profile associations by binding of transcription factor near transcription start site of gene in cell line
Measurement: transcription factor DNA-binding by ChIP-seq

Genes (1028):
CSNK1A1, SLIRP, RASAL1, USP11, PRKN, UBL4A, ZNF432, DICER1, KIF13B, CDC26, FBXL19, ESRP1, PINX1, SETD3, DACT1, NCDN, OLMALINC, NAPEPLD, IPO8, MIRLET7I, COPS7A, SPAG7, LSS, ERCC6L2-AS1, BNIP2,
MIF4GD, CDC50B, ZDHHC12, PRKRA, UAP1, TECR, CNOT3, C1orf174, LAP3, SMIM29, CDC45, MIR639, ZNF321P, TOM1, MIR3193, CTDSP2, MELTF-AS1, NAPA, MYO9A, RNF168, LMBR1, ARHGEF26-AS1, AHCY, BTBD1, PPME1,
ZMYND15, BROX, TMEM126A, ZCCHC12, ELL3, PUSL1, SLC29A2, ADGRE5, MIR4515, MASTL, CCND3, ZFP69B, HCST, PCBP2, RPRD1B, PPP1R15B, SFSWAP, GNG5, NUCKS1, WBP4, DKKL1, GLYCTK, ATP6V1C1, ARID4B, LINC01465,
HIVEP1, TBC1D30, SLC12A2, PLEKHA4, WBP2, ATG101, ORC4, SPTAN1, MIR99B, CYLD, HSPB6, CLTC, GPHN, LAMP2, UBE3B, ZNF250, SHLD1, PDIA6, ZNRF1, SLX4IP, KBTBD2, IREB2, RPS6KA3, KLK13, NACC1,
WDR27, CHRAC1, SIX5, CCNK, PTGER2, CNBP, GNPAT, SCYL3, ZFAND4, BOK, LGMN, PPCS, AGFG2, STX10, MED25, SLC43A1, TMEM9B, C19orf73, PPP3CB, MCM3AP-AS1, DENR, TMBIM6, FMNL2, WDR7, DNAJC15,
EFNA3, DHX38, GBA1LP, AMZ2, YIPF3, CHRNB4, FLVCR1, TMEM187, IL11, PLBD2, NIPSNAP1, MBD4, ATP1A1, PRDM5, NME1-NME2, SYDE2, PPP2R5E, NR1D2, RNF145, FOXH1, FER1L4, TPM2, ARPC1B, TUBB2A, UXS1,
RNF139, UCHL3, ZNF740, WDR13, ZC3H18, HMGCR, C2orf15, LOC100507250, PDCD4, SOCS4, ZNF747, PDCD11, SH3GL3, ZCCHC9, MEPCE, SLF2, LRRC46, ARL3, RAPGEF6, KDM7A, NFXL1, ITFG1, HIP1R, TNFAIP1, LENG1,
HCN3, ELOVL4, SPRYD4, ZDHHC23, GTF2B, ARL1, PTOV1, GPR157, KCNK13, PRXL2C, LOC100289230, NT5DC3, CARD8, LYRM1, RTF2, ACTRT3, WDHD1, SPAG9, TMEM50B, NDRG3, COG1, ZNF524, SDCBP, SYT5, MIR4749,
SNORA64, RHNO1, PROSER3, APOBEC3H, SNX11, FLVCR1-DT, EIF1B, ZNF816-ZNF321P, CNOT2, PLOD3, CYB561D1, NAB1, TCAF1, POLR2H, CD151, SNHG4, ZBTB2, NRCAM, LYSMD2, RPS3A, ACTN1, DIPK2A, TPMT, PREPL, IL6ST,
B3GALNT2, FIZ1, PIP4K2B, MSTO2P, ZNF688, FAM3C, CTHRC1, NR1D1, AKAP11, ARF3, KDM1B, PMPCA, ELP5, RHOD, ATAD2, C9orf72, CD2BP2, EDC4, TSGA10, LMNB1, ACAP3, SIRAL2, EIF3B, U2AF1, BCKDK,
IL17RB, ZNF280C, LRRC8A, MBD5, IFT20, FAM76B, TMED10, DENND4A, EXOSC1, SZRD1, ZNF384, PTP4A1, HES1, TWSG1, KBTBD7, LINC00265, BAZ2B, ENTR1, CYB561, OSGEP, LCMT1, VPS35L, CCDC124, CHAMP1, RPS27,
ZNF70, MEX3C, THOP1, XPO6, PCLO, ZNF764, RASGEF1B, GPR107, FSAF1, PHLDA2, PTPN7, UBFD1, IDS, GGNBP2, BAIAP2, RFX3, POFUT2, MIGA1, ZNF821, RPS2, MAP1LC3B, MAN2A2, MGST3, MMUT, ATXN2L,
PIGX, SMAGP, LOC100131347, CIPC, FAM168A, SMYD5, SLC9A2, YAP1, RAP2B, TENT2, ME1, AP1S3, MAPK1, TMEM181, TPD52L1, SFXN2, MBLAC2, CRADD, MRPS28, SNHG9, DMWD, CASP9, MATR3, HNRNPF, TPGS1,
LOC645513, ZMYND12, PNISR, RBM39, COIL, TNFAIP3, MRPL55, C11orf68, FOXM1, ZSWIM6, FPGT, ITPKA, SNAPC2, ST14, KBTBD6, FGF22, LRRC27, ERICH1, NUCB2, LITAF, DDX50, SMC5, PRKCSH, RNF19A, ADAR,
TBC1D22A, ZNF786, GNPNAT1, GTPBP10, TSC22D3, KNTC1, ERF, RMRP, UACA, GOLT1A, FAN1, MKI67, TRIB1, COL1A1, SURF2, KDM5C, RALGPS2, TMT1B, SPATA2L, CRABP2, USP37, STRADA, LENG8, ARPC4-TTLL3, CIBAR2,
SYT12, MALAT1, DDX20, INTS4, KMT2D, AVPI1, FBXW5, TMEM127, SLC22A4, LEMD2, HNRNPDL, TRAPPC6B, PLXNB2, NAB2, CPOX, CD59, PRPF40B, TSLIG3C, HOXB4, OVOL2, GATD3, RNF32, E2F6, GLRX2, ASCL2,
TGFB1, FDX1, TM9SF4, NUP188, ATP5MK, CEP131, DCUN1D3, MRPL23-AS1, AIDA, CDC42BPG, TAF1C, DNAJA1, ZMIZ1, CLUH, BNIPL, ENOPH1, KLK6, DNAJC22, KCTD13, MAK16, TTI1, ZBTB42, HSPA4, LOC389247, PLA2G15,
PIERCE1, NOP53, CWC15, KLF13, CLN8, CEP19, RSRC2, DUSP23, TBL3, TRA2B, GAN, SOX12, NT5DC2, DNAH14, THNSL1, ANKIB1, ABCC5, ATP13A1, SLMAP, HCFC1R1, ALDH3A2, ABRACL, COXFA4, DCLK2, DDX59,
CIAO1, EIF3A, GGPS1, SSR3, PPFIA1, KDM4D, LGALS8-AS1, ZNF81, INIP, ANKMY2, KLF10, IL11RA, TXNL4B, SPMIP3, ING2, MAN1A2, LONP2, UFD1, ESYT1, PDP1, ZNF354B, PCK2, FAM131A, TBC1D17, SETX,
ARRDC4, AHNAK, KAT7, ARPC4, DIAPH1, GPRC5A, THAP2, DLG4, P4HTM, USP22, PPDPF, SPMAP2, MAPK6, KCNK5, ZNF410, EIF5A, SNORA78, ATP1B1, CARNMT1, STARD4, MRPL15, ZFC3H1, ZNF33B, PSMB5, PHF14,
SNAI1, DHFR2, TYW2, NTAN1, MIR378D2, ELK1, TEDC1, MYB, SLC39A9, METTL16, PTP4A2, OTUD7B, ACAD9, GBE1, CYP20A1, DEPDC4, JAGN1, CD63, CARM1, FPGT-TNNI3K, MICU1, PDZK1, FAM234A, HCFC1, GTF2IRD2,
TRPV3, APRT, CCDC107, SLC9A8, HDHD5-AS1, WRNIP1, LINC00324, CARD19, AFF4, MIR4530, SEH1L, ZCWPW1, SH3BP5L, SLC11A2, LOC642852, SMG7-AS1, PRDM15, VPS45, PSIP1, SURF1, CALHM2, ID2, STRIP1, LINC03033, BACH2,
ZDHHC16, HNRNPLL, RAB36, TMOD2, PAK4, PABPC1, REV1, TRIO, MYLK-AS1, ANXA5, ARRDC2, DNASE1L2, CEP72, PCM1, DNAJC27, MED13, EPS8L1, SAMD4A, NSUN3, AP2M1, ATP5MC1, LNP1, NEDD4, WDR6, TAF8,
SLC37A4, CCNI, USP31, NUP107, RMP64, SCARNA2, ACADM, SYN1, NAF1, GPR158, IER2, LY6E-DT, FAM174C, CCDC62, MIR4761, COX5B, QRICH1, FMO9P, CREB3L2, ZC3HAV1L, SELENOW, SNAPIN, POGLUT1, HAX1, IGFBP4,
SGMS2, CASKIN2, ACTR10, ERH, ZBTB41, RASA1, CNOT9, UBL3, ACADVL, EGR1, CCDC106, CXXC1, PRKCD, PRKACA, TOP2B, ADRM1, C2orf42, VPS26A, ZFP14, RBM8A, SCYL2, PNKD, LOC100133315, NKIRAS2, NPM3,
RFX2, LRFN4, NXNL2, C2CD5, OSBPL8, MRPS33, BABAM2, DCAF7, NOTCH3, ZNF34, DNAJC2, CEP95, IRX5, LRATD2, MAZ, TMEM87B, ZNF816, PGD, UQCC5, DIP2A, LARGE1, AKT1S1, FAM120AOS, PTPN1, SMPD4,
ENKUR, TMEM243, SYBU, LOC100128164, DDX43, TSTD1, PTPRE, MGME1, MIRLET7E, TMPO, CMC2, FRAT1, EEA1, NPLOC4, PHETA1, LIPT1, S100A1, PSMG3, PTGR1, HRAS, ESPL1, PAN3-AS1, ZNHIT2, DNAJC27-AS1, SLC44A3,
SECISBP2, TENT5C, N4BP2L1, GM2A, UPF3A, ICOSLG, ODAD3, MEX3B, DRAP1, LOC647323, TDRD12, TMEM79, ZNF281, ZNF571, GBP3, SERPINB1, ZFP1, ANAPC13, CDC42EP1, GADD45B, PABPC1L, BTBD3, AAMP, KIAA0319L, UBR5,
SEC62, KLHL8, KCTD10, HSPB1, KPNA1, TADA3, TSEN54, MCEE, TBC1D31, ZNF48, DNAJC5, ARMH4, CARD8-AS1, SERF2, CDC73, PRPF4, IFT88, C8G, AMZ2P1, SOCS2, ZNF652, TMEM105, STAT1, HMGN2, BHLHE40,
ZNF350, THBS1, CSTF3, RSBN1, CHURC1-FNTB, FANCA, NOL11, MIR4724, DIDO1, SLC35A1, PIMREG, CPPED1, TOR1A, CPLX2, CHURC1, LOC283332, SP4, MARK3, TUSC2, TTC3, APEX1, IFT122, C14orf119, LY6E, PRPSAP1,
PNKP, SEMA4F, NKTR, SLC39A8, TPT1, YME1L1, RNASEH1, CLPX, DOP1A, PIK3R1, PHKB, CAAP1, SIRT1, LOC100287042, FH, MED9, CLP1, CARS2, QTGAL, MARCHF10, HBP1, RBM25, YTHDF1, RBKS, ULBP1,
ZC2HC1A, MDC1, NEDD4L, BRK1, SYCP2, ITGB2, SFPQ, CD164, CAND1, TUSC3, NFKBID, ZNF33A, SPTBN2, JPX, DNALI1, DPY19L1, MORF4L1, TUBA1A, CSNK1G1, SF3A2, ACIN1, DNAJC7, BOD1, ZNF484, FBXO31,
HSPA8, PTBP1, CRIP2, COX5A, PAQR4, ZNF335, DOK7, DDX5, HLCS, ORAI1, DHX35, TMEM170B, ITGB8, BPNT2, RNF121, YTHDF2, SPATA24, MAP3K6, PRUNE2, CACUL1, IER3, CHDH, TXNDC15, LYSMD3, KEAP1,
PACRG, CSAD, PPM1B, HIBADH, DICER1-AS1, DHCR7, NFE2L2, PEX2, GPR39, C6orf120, LRRC56, PJVK, DMRT2, SETD5, UBXN2B, POLG, RLF, DPAGT1, CXCL16, NPDC1, LOC100288748, RIF1, CCDC186, COA6, CDK5RAP2,
KHDC4, AGAP3, DOLK, DSTYK, FBXL19-AS1, CACNA1H, SQLE, DHCR24, TMC8, MIR3124, HNRNPUL1, MPDU1, PRR14L, KYAT1, SEC22C, TRERF1, FOSL2, ROR2, PPP2R3A, HACD2, POLR3G, BZW2, RAD23B, DCAF8, EMP2,
ARAP2, GSE1, CEP63, THRB, B4GALT4, PPP1R3F, TRIM5, ING4, CAMKMT, TUBA1B, SLC36A1, FBXL20, BTBD2, PDSS2, TMEM161B, TFRC, UBP1, TEAD2, SNORA17A, IQCC, PLEKHJ1, TOPORS, MZT2B, MRTFB, MPHOSPH10,
RTKN, BZW1, COXFA4L2, CERS6, PC, RAB7A, TUG1, C19orf53, ARHGEF26, SMIM14, DCAF11, TMEM245, VASP, DYNC2I2, AKR7A2, SEMA3B, LRRIQ3, MAP3K1, FUS, EPAS1, INPPL1, POC1A, MRPL10, DYNLRB1, DPH1,
PIGP, IMPDH2, RHBDD2, CCT4, PAN3, CCDC57, NME1, RNF32-DT, ATP8B2, INKA2, SEPTIN7, THOC6, MIR2110, TIMP1, SCO2, ZNF3, PPFIA3, ZNF768, FAM217B, SKIL, MORC2, CCNT1, MRPS2, CREBRF, CBX3,
TTK, UNC80, APOBEC3B, GPRC5C, BCDIN3D, HNRNPA2B1, ALKBH1, CCDC174, FAM120A, FRMD6-AS1, PTGES2, HSP90AB1, TCF25, SNX5, DBF4B, PRRT1, MIR4442, KCTD11, ZDHHC17, SNRPA1, CENPN, SLCO4C1, ZNHIT1, MCIDAS, KRIT1,
SNHG7, CENPQ, FBXL16, ZFP41, CTDNEP1, USP3, SPTSSB, NKX2-8, SMPD1, BOK-AS1, CPEB1, ERCC6L2, LOC648987, MIR4648, TMEM131, C21orf91, EEF1A1, ZC3H4, UBE3D, SMG5, TDRKH, GOT1, LOC100130992, TIMM17A, LAPTM4A,
CLCN2, POLA2, POLR1C, SLC66A1, GID8, CRNDE, TAF6L, ABI2, HNRNPD, MKKS, METTL3, VEGFA, SLC30A6, CEP57, HNRNPAB, PALS2, DENND1B, EARS2, WASF3, TRIM15, MIR375, LRRC1, C2CD3, IL4R, MMAA,
TOMM70, VPS13B, PRR14

Set: EGR1_MCF-7_hg19_2
